MP_ABNORMAL_PULMONARY_ALVEOLAR_SAC_MORPHOLOGY
Mus musculus, MSigDB 2026.2.Mm, Mammalian Phenotype Ontology

any structural anomaly of the small terminal dilation of the alveolar ducts around which the alveoli form pocket-like clusters

Exact source: MP:0010902

Members (13):
Atxn1l Cby1 Col27a1 Edn2 Fstl1 Fubp1 Gak Hyal3 Pecam1 Rarb Selenon Snx5 Tcf21
